# ZHX2 (zinc fingers and homeoboxes 2)

Organism: Homo sapiens
Source: ChEA3, ARCHS4 co-expression library
Content: the 300 genes whose expression follows the factor's most closely across public RNA-seq samples

Co-expressed genes (300):
BCL2 PAX5 IL4R CD19 TRAF1 CD79A RAPGEF1 LRCH1 NFKB2 MLLT6 BMF CD40 TNIP1 STAT6 RNF19B FAM53B HIVEP2 CD22 DTX1 PLEKHA2 PFKFB3 AKNA ETS1 BCL3 SBNO2
CARD11 CDKN1B EHD1 CRTC2 RELB HLA-A CREBBP SLAMF7 CXCR5 KLF13 CHST15 PACS1 CHMP4B FBRS KHNYN CYTH1 EEIG1 KDM2A BLK JADE2 ITPKB SOCS3 RUBCNL CSK LILRB2
GRK2 RARA IKZF1 FGF6 TNFRSF1B LITAF CD37 IRAG2 FCMR PBX2 AQP9 CD79B ADORA2A KDM6B MAPKAPK2 IL10RA CIC ISY1-RAB43 ABCD1P5 GRAMD1A PIM3 TRANK1 SUN2 KIAA0040 KDM7A
CBX3P9 ACOD1 TCL1A RAB43 IL27 ARHGEF1 CCDC69 RCSD1 IL1RN FAM107B MEF2D ICAM1 FMNL1 TICAM1 WIPF1 ARHGAP45 SOD2 PPP1R18 SEPTIN9 OGFR ARHGAP30 CCR5 FCRLA KMT2D WDTC1
CD274 LCP2 GMIP PIK3CD LRP10 TRIM25 AMPD3 EDEM1 MARK2 PPTC7 N4BP1 TGFBR2 TNFRSF14 STK40 PRKACG PREX1 BCL2A1 TAP2 SF1 SERPINA9 RASGRP2 TCL1B TFEB SP1 RRM2P2
PILRA BCL2L11 MOB3A MX2 TNFAIP2 ARAP1 ANAPC2 MARF1 SUSD6 PPP1R16B FCRL1 ZNF710 HLA-B SOCS1 GBP2 CARMIL2 STK10 PBXIP1 CASP5 TNIP3 PIK3AP1 SRC LYN TNFAIP8 RASSF2
LFNG TAP1 ZC3H12A RBM38 PARP10 STAT5B NDUFS5 SRRM2 HCK UQCRQ SMCR8 CD48 SEMA4D SMAP2 IRF2 SYK EHBP1L1 MAP3K1 TLE3 MAML2 ATXN1 PRDM2 APOL3 ZNF217 BATF
EP300 PSD4 WAS MKNK2 SETD1B TMEM63A RASSF3 NLRC5 ELF4 CCDC97 PLEKHF2 NFATC1 LAPTM5 DENND5A TXNIP LENG8 ABTB2 KLF2 FOSL2 SRCAP PRKCD GPR132 DHX58 ISG20 NCOA3
CXCR4 COX7A2 KMT2B PPP1R9B TATDN2 IGF2R CCDC88C BPIFB2 ZMIZ2 DGKD WDFY4 MAP3K3 SLC7A6OS ADAR PLEKHM2 ELOCP4 FNBP1 ATP2A3 IGHD1-1 IGHD1-14 IGHD1-20 IGHD1-26 IGHD1-7 IGHD1OR15-1A IGHD1OR15-1B
IGHD2-21 IGHD4-11 IGHD4-17 IGHD4-23 IGHD4-4 IGHD4OR15-4A IGHD4OR15-4B IGHD5-12 IGHD5-18 IGHD5-24 IGHD5-5 IGHD5OR15-5A IGHD5OR15-5B IGHD6-13 IGHD6-19 IGHD6-25 IGHD6-6 IGHD7-27 IGHVIII-22-2 TRBD1 TRDD1 TRDD2 TRDD3 NMTRS-TGA3-1 TRIM60P10Y
APH1A GPSM3 TSPY21P IGHD3OR15-3A IGHD3OR15-3B YWHAEP2 BIRC3 NCF1C MYO9B OAS2 PRKACA TYK2 ZNF865 UQCR11 SPI1 ELOCP13 PGGHG SLC9A8 SSH2 ELOB NIBAN1 NOP9 LILRB3 PIK3R5 SLAMF1
MTND3P3 XAB2 TSPY16P ST3GAL1 ARHGEF2 MYO18A TCF7 ZFAND3 KRTAP5-14P ACIN1 CEBPB ATXN1L RFTN1 STAT3 ZBTB7B PTPRJ BACH2 VASP TCF3 CPSF7 FGD3 SIK3 IGHD2OR15-2A IGHD2OR15-2B GRINA
